GO term: cilium organization
Species: Gallus gallus
Database: Gene Ontology annotations
Description: A process that is carried out at the cellular level which results in the assembly, arrangement of constituent parts, or disassembly of a cilium, a specialized eukaryotic organelle that consists of a filiform extrusion of the cell surface. Each cilium is bounded by an extrusion of the cytoplasmic membrane, and contains a regular longitudinal array of microtubules, anchored basally in a centriole.
Identifier: GO:0044782
Synonyms: microtubule-based flagellum organization
Parent terms: is a organelle organization; is a plasma membrane bounded cell projection organization
Child terms with annotated genes: ciliary basal body organization (4); intraciliary transport (32); cilium assembly (239); cilium disassembly (5)
Aspect: biological process
Evidence codes: IBA biological aspect of ancestor; IEA electronic annotation

Genes annotated directly (3):
- TTC17 (tetratricopeptide repeat domain 17): involved in, IBA; IEA
- CEP78 (centrosomal protein 78): involved in, IBA; IEA
- CATIP (ciliogenesis associated TTC17 interacting protein): involved in, IBA; IEA

Genes annotated directly: involved in, IBA (8):
- ARMC2 (armadillo repeat containing 2)
- CCDC32 (coiled-coil domain containing 32)
- CFAP126 (cilia and flagella associated protein 126)
- FAM161A (family with sequence similarity 161 member A)
- FAM161B (family with sequence similarity 161, member B)
- IQCG (IQ motif containing G)
- MNS1 (meiosis specific nuclear structural 1)
- WDPCP (WD repeat containing planar cell polarity effector)

Genes annotated directly: involved in, IEA (5):
- TTC29 (tetratricopeptide repeat domain 29)
- SLC9A3R1 (SLC9A3 regulator 1)
- RTTN (rotatin)
- PRICKLE1 (prickle planar cell polarity protein 1)
- WDR19 (WD repeat domain 19)

Further genes annotated to more specific terms (247):
A0A8V0YC42, A0A8V0YE07, A0A8V0ZFQ1, A0A8V1A166, A0A8V1ABB1, ABLIM1, ABLIM3, ADAMTS20, ADAMTS9, AHI1, ALPK1, ARL13A, ARL13B, ARL2, ARMC9, ASAP1, ATP6V1D, ATXN10, AURKB, B9D1, BBIP1, BBS2, BBS4, BBS5, BBS7,
C1HXORF59, C2CD3, CC2D2A, CCDC103, CCDC146, CCDC28B, CCDC39, CCDC40, CCDC57, CCDC63, CCDC65, CCDC66, CCDC96, CCNO, CCP110, CDC14A, CDC14B, CENPJ, CEP126, CEP131, CEP162, CEP164, CEP250, CEP290, CEP41,
CEP70, CEP83, CEP89, CFAP161, CFAP20, CFAP206, CFAP221, CFAP263, CFAP43, CFAP44, CFAP54, CFAP58, CFAP61, CFAP65, CFAP70, CFAP97D1, CIBAR1, CPLANE1, CSNK1D, DAW1, DCDC2, DCX, DISC1, DNAAF1, DNAAF2,
DNAAF5, DNAH1, DNAH12, DNAH17, DNAH3, DNAH5L, DNAH7, DNAH8, DNAI1, DNAI2, DNAJB13, DNAL1, DNALI1, DNMBP, DRC1, DRC7, DUSP23, DYL1, DYL2, DYNC2LI1, DZIP1, DZIP1L, EHD3, EHD4, ENKD1,
EXOC4, FAM149B1, FBF1, FHDC1, FOPNL, FOXJ1, FUZ, GAS8, GORAB, GRK2, GSN, HOATZ, HSPB11, HYDIN, ICK, IFT122, IFT140, IFT172, IFT20, IFT27, IFT43, IFT46, IFT52, IFT57, IFT70A,
IFT74, IFT81, IFT88, INTU, IQCB1, IQUB, JHY, KCNF1, KCNQ1, KCTD10, KIAA0753, KIF19, KIF24, KIF27, KIF2A, KIF3B, KIF3C, LCA5, LCA5L, LOC100858984, LOC100858995, LOC107049033, LOC107049991, LOC107051449, LRGUK,
LRRC23, LRRC45, LRRC46, LRRC6, LRRIQ1, MAATS1, MAFIP, MCIDAS, MEIG1, MICALL1, MKKS, MKS1, NDUFAF2, NEDD9, NEK1, NME7, NPHP1, NPHP3, NUDCD3, OCRL, OFD1, PARVA, PCM1, PIBF1, PIERCE1,
PIH1D3, PLK4, POC1A, POC1B, PTPDC1, PTPN23, RAB17, RAB23, RAB34, RAB8A, RFX2, RILP, RILPL1, RILPL2, RPGR, RPGRIP1L, RRP7A, RSG1, RSPH1, RSPH9, SCLT1, SEPTIN2, SEPTIN2L, SNAP29, SPACA9,
SPAG16, SPAG17, SPATA6, SPEF2, SSX2IP, STK36, TA3, TALPID3, TBC1D31, TBC1D32, TCP10, TCTEX1D2, TCTN1, TCTN2, TCTN3, TEKT1, TEKT2, TEKT3, TEKT5, TMEM138, TMEM17, TMEM231, TMEM237, TMEM67, TMEM80,
TPGS1, TRAF3IP1, TTBK2, TTC12, TTC21B, TTC39C, TTC8, TTLL1, TTLL5, TXNDC15, UBXN10, UNC119B, WDR11, WDR34, WDR35, WDR44, WDR60, WDR63, WDR78, WDR90, ZMYND10, ZMYND12
